# dolichyl pyrophosphate Glc1Man9GlcNAc2 alpha-1,3-glucosyltransferase activity

Organism: Xenopus tropicalis
Source: Gene Ontology annotations
Aspect: molecular function
Evidence codes: IBA biological aspect of ancestor

Catalysis of the addition of the second glucose residue to the lipid-linked oligosaccharide precursor for N-linked glycosylation; the transfer of glucose from dolichyl phosphate glucose (Dol-P-Glc) on to the lipid-linked oligosaccharide Glc(1)Man(9)GlcNAc(2)-PP-Dol.

Genes annotated directly (1):
- alg8 (ALG8, alpha-1,3-glucosyltransferase): enables, IBA

Identifier: GO:0042283
Synonyms: dolichyl-P-Glc:Glc1Man9GlcNAc2-PP-dolichyl glucosyltransferase activity
Parent terms: is a dolichyl-phosphate-glucose-glycolipid alpha-glucosyltransferase activity
